Organism: Canis lupus familiaris
Source: Gene Ontology annotations
Aspect: biological process
Evidence codes: IEA electronic annotation

Genes annotated directly (1):
- LHX1 (LIM homeobox 1): involved in, IEA

Further genes annotated to more specific terms (6):
- GDNF (glial cell derived neurotrophic factor)
- GREM1 (gremlin 1, DAN family BMP antagonist)
- KIF26B (kinesin family member 26B)
- SALL1 (spalt like transcription factor 1)
- SIX2 (SIX homeobox 2)
- SMO (smoothened, frizzled class receptor)

GO term: renal vesicle morphogenesis
The process in which the anatomical structures of the renal vesicle are generated and organized. The renal vesicle is the primordial structure of the nephron epithelium, and is formed by the condensation of mesenchymal cells.
Identifier: GO:0072077
Parent terms: is a morphogenesis of an epithelium; part of renal vesicle development; part of nephron epithelium morphogenesis
Child terms with annotated genes: renal vesicle formation (2); metanephric renal vesicle morphogenesis (7)
